Organism: Homo sapiens
Source: GTRD 20.06
Method: at least one ChIP-seq meta-cluster of the factor in the promoter, -1000 to +100 bp from the transcription start site

Bound genes (1618):
AC019197.1, BLOC1S6, HDAC9, FEZ2, OSGIN1, CLDN6, RCBTB1, OAT, AP001412.1, CASP4, RGS5-AS1, FMR1-AS1, ENSG00000223485, KHSRP, EPM2A-DT, HDAC5, UBE2Q1, ENSG00000253227, TMCC3, ERBIN, RAB7A, COMMD3-BMI1, ENSG00000267199, ENSG00000166272, SH2D5,
LINC00964, ENSG00000278962, PTPRM, ORAI2, UACA, RNU6-1105P, SH3TC2-DT, ENSG00000256861, ENSG00000276991, AC011483.1, ENSG00000259066, KANSL1L, STAT3, SLC33A1, MIR23A, SLC25A38, ENSG00000267375, ZNF318, CCRL2, LINC01748, AL136298.1, HOXA11-AS, GATAD2A, SLC2A3, LEMD2,
STX4, BLOC1S1, TSPAN4, ENSG00000167807, DLGAP1-AS6, PHKB, LINC02611, CFAP161, UTP15, ARAP1, ENSG00000280155, AC080013.5, FAM149B1, KBTBD2, ERP29, CNOT8, CNRIP1, ENSG00000204872, ADTRP, RNY4P14, ARSK, NUDT9, SMCR8, RASGRP3, ITPR1,
SCG5, AOPEP, MFF, PNISR, CD34, RDH13, ENSG00000124224, WASL, SLC25A32, ZNF239, FCGRT, TBCEL, NRROS, DMAC2L, ABRACL, FAM222B, MILIP, PFN1, ALKBH3-AS1, ZC3H4, HIF1A, EMC2, SLC36A1, ATP6V0E1, LATS2,
AL358115.1, CALD1, GFI1B, NEU1, CXCL8, LINC00607, ARHGEF2, SMNDC1, GATD1, SCAMP5, CPA3, IQCK-AS1, EFCAB13, RCHY1, ENSG00000253997, LSM5, CHIC1, FOXJ3, OSGEP, LNPK, SCAMP4, TRAK2, NUP188, PRKCB, TPRA1,
TMEM116, ANKRD12, ILF3, SPPL3, ENSG00000260430, HAPSTR1, RPL23AP5, TGFBI, DUSP1, MAPRE2, TRIB1, TUT1, SUSD1, RCBTB2, CELF1, LINC03235, CCNL1, ENSG00000248503, PLIN2, ENSG00000278144, SLC35D4, FGGY, RNF166, UTP11, TNKS2-DT,
PSMD9, MAEA, GARS1, NAB2, KIF17, AC245052.1, PLCG1-AS1, ATP6V0A1, ENSG00000279362, ENSG00000251569, BBX, PDXK, UVRAG, CCN3, RN7SKP11, FAXDC2, AC243585.2, LIMK1, IDH1, CD164, ANKRD50, CHCT1, IL4I1, SNIP1, RPS6KA3,
RGS12, RIMOC1, GSK3B-DT, NUDCD3, PRPF3, NDUFV2-AS1, VPS26A, ALS2, RIMKLB, MALAT1, AC025262.1, LINC01619, ARHGDIA, NCKAP1, GP6, C6orf52, LINC02404, GALNS, LBX2, ST13, MFSD11, IRF9, PRICKLE2-AS3, EIF4G1, ENSG00000277981,
MAPK6, AC010201.1, REPIN1, ENSG00000278334, ESRP2, LINC02851, PRRC2C, LONP1, OTUD3, HSPBAP1, C9, ENAH, CDK4, ENSG00000251011, CCNB3, ACIN1, LURAP1L-AS1, MIR151A, GRIK1-AS3, SCAF11, MAST1, ENSG00000248578, GPX1, NSMCE2, LOC124900212,
COL12A1, EIF5A2, NCOA2, ETV6, UBAP2, AC092747.1, PIGW, SPOCD1, HPS4, TRAC, HNRNPH2, TPP1, MIR548AQ, EIF3K, RNU6-1300P, LARP1, ENSG00000235763, FNBP4, RACK1, GLA, MED28, RNA5SP40, MIR3667HG, DDIT3, MAPK13,
ITGA7, SLC38A4-AS1, ENSG00000237797, SLC51B, GALK2, ATP6V1B2, EGILA, ENSG00000250129, OXCT1, MIR3928, ACAP2, TZMP1, HOXA11, AC022146.2, SLC66A1, HMG20A, SLC7A8, WLS, AC243960.3, EDEM1, SNHG7, HEXA, AC117383.1, AC026316.2, MCRIP1,
GOLGA1, ENSG00000237864, CREM, BSG, S100A6, LINC02392, CACYBP, SLC67A1, KRT36, SKIC3, BBS5, SEMA6B, ZSWIM8, ITPR2, ABCC2, TRPV2, AC025370.1, U2SURP-AS1, ENSG00000256950, RETREG2, LINC01730, ENSG00000270874, COL27A1, CD2BP2, TINAGL1,
ENSG00000265799, PUM2, PRKCH, MRPL36, ENSG00000279901, AF111167.1, SSR1, MFF-DT, TSGA10, FAHD1, SEPTIN9, ENSG00000260729, LOC105371508, TACC3, CAMK2D, GTF2H1, BHLHE40, AC069209.1, PGAP6, C19orf47, LMNA, ENSG00000217801, LINC02541, TUBB6, CP,
AL583722.1, CD63-AS1, SF3B5, SPART-AS1, ICAM1, SSBP3, COX6CP5, ANKRA2, JOSD1, LDLRAD4, DAZAP2, ENSG00000215067, HBP1, THUMPD3, RRAGC-DT, SNX16, LAMTOR1, WAC, SLC71A1, MEPCE, SMAD1, LSM14B, TBL1X, ATP6V0D1-DT, BCL2,
STING1, RN7SL346P, SMAD6, ENSG00000279584, RN7SKP190, ATF4, PLD3, REV1, TRPM1, ADAMTS18, ENO3, EHMT2, INSIG1, NPTN, ITGAX, SNORA26, CLTA, RRAGC, ARHGAP23, Z99774.1, PPT1, AP000640.1, AC010333.3, ENSG00000258728, MAX,
ENSG00000259784, TRAJ7, DENND1A, AC016257.1, GRN, TSR3, ENSG00000279320, STK10, HPS3, AL513320.1, MTDH, SEC14L1, TOMM20, PARVB, KHDRBS1, RHBDF1, ENSG00000220378, LOC124900275, WDR6, AL606468.1, ERG, AL353770.4, ENSG00000267519, ANKRD28, KLF6,
TRAPPC8, LOC105375743, TUBB4B, PAWR, TLR4, LTBR, NUP62, SRGAP2, MED24, ENSG00000279048, ST3GAL6, STK4-DT, METTL13, Y_RNA, CMIP, ENSG00000267583, AFF4-DT, TSR2, LRRC37A3, ENSG00000225760, KIFC1, ENSG00000279140, ZNF322, DCAF13, SLC16A13,
UQCRH, ZC3H18, UBE3D, RN7SL635P, FHIP1B, RPL27, IFIT3, UTP25, LRP1-AS, AC005154.3, CXCL11, EIF3A, MIR27A, UBXN6, IFI27, MAPK1, THAP8, ENSG00000280890, ENSG00000261431, TNRC6B, SLC25A13, FBXO31, ADGRG1, ENSG00000274086, ATG3,
SLC16A7, PLAU, AL050403.2, PDZRN3, BOD1, SDE2, ZNF521, GIGYF2, ATP6V0E1P1, SLC2A13, POLA2, ENSG00000262304, GDF15, SLC38A2-AS1, OTUD7B, ENSG00000248092, EDN1, ENSG00000156273, CDK14, EFHC1, ENSG00000215154, NHLRC2, MIR7849, KLHL22, LAMTOR4,
ENSG00000238164, AHNAK2, WDFY4, SPNS1, NFIA, MCTP1, DPY19L3-DT, PLEKHB2, RAI14, PPP1R12B, SKIL, NAP1L1, AP3D1, CATSPERD, RPL10P7, ENSG00000283156, RNU4-9P, ZBED6, AL139412.1, NSUN2, NR1D2, CC2D1B, AC092675.1, FAM21EP, UBE2R2,
VPS33A, PSMD1, SLC66A2P2, FAM169BP, ALG1, HERPUD1, ENSG00000203804, FARP2, KLHL12, XXYLT1, NSMAF, AMZ2P1, SH2D3C, HS1BP3, PRECSIT, LOC101927661, PEPD, CREBRF, FAR2, DHX35, ENSG00000267751, NAA50, ENSG00000226419, CUTA, ARAP3,
APOLD1, PLSCR4, BFSP1, TSLIG1, AP001453.1, PPP2R1B, CLN3, STK4, DENND6A, SLC35A5, VMP1, WASHC2A, ZSCAN21, MRPS18B, TRPC4AP, APC, PISD, SGMS1, ENSG00000273654, MCOLN1, SRSF2, RNU6-174P, AC244250.1, COPRS, CD63,
MROH1, STX6, ABHD12, ZNF512, SPG11, LINC02487, PIP4P1, RUNX1T1, HNRNPL, C2, TGFBR2, NAV3, XKR9, TIMM13, ENSG00000233058, BEST3, RPL7AP83, LINC02243, INPP4B, B3GAT3, LOC105375924, BNIP3L, GTF2A1-AS1, MIR378D2HG, GNPTG,
DLC1, G6PC3, DGKI, ENSG00000260219, IGF2BP3, SIRT1, AC026191.1, WDR62, GIT2, TCF4, ENSG00000276496, STAB1, TXNL1, TOP1MT, RHOJ, METTL6, MGST3, OPN5, ENSG00000254979, NDUFV2, HABP2, AC084211.1, SSTR5, GABARAP, SULT1B1,
RMC1, GNG12-AS1, ATP6V1G1, RNU6-1231P, ENSG00000283265, RARA, MIR193A, HEXA-AS1, AC093010.2, ENSG00000277108, TLCD3A, ENSG00000186301, SRD5A1, RPL26P20, SP140, DDX39A, AL118558.3, AC012615.1, ID2-AS1, AL359711.2, ENSG00000233117, CTSB, ENSG00000233825, PGM1, UVSSA,
LYPLAL1-DT, EHD1, SNHG29, PRPSAP1, AC015912.3, PACSIN2, ASAP1, AL137071.1, FUBP3, HNRNPF, APLN, LOC105374971, TFB1M, ATP6V1H, ACCS, GRID1-AS2, MAP4, AL357033.3, SBNO1-AS1, COX5A, ARIH2OS, BTBD19, ENSG00000272677, KLK9, ACOT13,
UTP4, NEURL2, LPIN2, CD22, GNL1, EXD3, ATP6V1A, AP5Z1, AF124730.1, ARHGEF28, MSANTD3, SLC3A2, ENSG00000254552, CDKN2C, NRBP1, CXCL2, LINC02909, TBC1D15, ENSG00000261067, AC005696.1, KIF23, OSER1, DUSP3, KLHL6, ARFGEF2,
ATP6V1C1, NAMPT, HM13-AS1, TIGD6, SWAP70, LNCOG, SLC35F6, ARHGAP31, PPP1R3E, VEGFB, RAET1E, CHILL1, DYRK4, UBE2D3, CORO1B, UGGT1, TRAF5, SRGAP3, AC064836.2, RNF220, ILF3-DT, USP36, PTGR3, ENTREP1, SIGLEC15,
MAFK, LRIG3, LINC02777, SLC35B2, NCOA3, SPATA12, ZNF622, CROCCP2, SORBS1, LAMTOR3, TGILR, PAM, CSF3, MRPS18C, MAPKAPK3, ENSG00000106540, TMC8, AC090409.1, AC009093.2, MLST8, ENSG00000261832, ZNF507, MYO19, LINC00161, LOC124905013,
BROX, ECE1, GNPDA1, GADD45G, ENSG00000237945, VPS41, HMOX1, GAA, ENSG00000197099, AJ009632.1, HACL2, TUBAL3, HIVEP1, PHF20L1, LAMP1, ENSG00000253822, SNX8, RPS9, MRPS15, TRPM7, ENSG00000271332, FNIP1, OSBPL8, ACRBP, ENSG00000266929,
ECD, TMEM161B, YOD1, PIP4P2, HSP90AA1, MED28-DT, RPUSD4, RITA1, Z82244.2, ENSG00000144455, PDCD1LG2, ENSG00000259712, NAGLU, PDPR2P, ENSG00000254780, ALOX5AP, ZNF775, RNU6-402P, SLC60A2, NFATC4, AL049812.2, PHC3, AKR7A2, LOC100419046, LACTB2,
ANKRD11, IL34, LINC02643, ZNF76, AC005540.1, BPTF, SDAD1P1, ENKUR, HSD52, LINC03099, MIPEP, FMR1, NAGPA, SAMD4A, AVL9, ENSG00000231294, VAC14, CLCN6, CAST, SNORD3J, ADAT3, ZNF438, CAP1, HCFC2, CISD2,
RELL1, SIK3, PGK1, CATSPERB, APH1B, ENSG00000255508, CMC2, ZNF292, ENSG00000235083, HPN, CCDC82, NUTM1, CTSA, ENSG00000254481, MFNG, MORC2, ELK3, ZCWPW1, TUBB, STIP1, HPS1, DNAAF1, AC104777.1, ARFIP1, LINC01812,
LIG1, CUL4B, SNX13, TRBV13, ENSG00000273345, ENSG00000197912, MRGPRX4, GNA15-DT, RND3, KU-MEL-3, PPFIBP2, FLG-AS1, AC099541.1, CNPPD1, IRS2, ARMCX1, AC016526.4, STAT6, ENSG00000263013, ERVFRD-1, TRMT5, RHOT1, ENSG00000274322, RPL8P5, MAP2K4P1,
CCDC125, RN7SKP192, KCTD5, PIGT, EPHA4, FOSL2, ENSG00000224063, LRRC41, SUGCT-AS1, CTSD, GBE1, LINC-PINT, LINC03002, ISLR2, ANXA4, AC012409.4, AP3M2, HPS5, AC018653.1, ENSG00000258082, EPG5, AP005329.3, GPM6A, TRIP6, LOC105369908,
HECW2, PEX5, ENSG00000273155, ENSG00000258531, CEP135, NNT, NEK6, MYO1E, CACUL1, LOC124901355, MAPK3, ENSG00000248925, LIMS1, ZNF263, ENSG00000262001, LINC00520, AC011731.1, ENSG00000280671, MFSD1, DCPH1, SLC16A5, DCK, ENSG00000105889, USP9X, EIF4A3,
MIR3189, AKAP13, TBC1D5, PDE7B-AS1, CLUH, TBC1D13, PKM, LINC02525, SPHK1, SLC60A2-DT, ATP6V0D1, ENSG00000240875, ENSG00000243243, AL035427.1, CLEC2B, TMEM17, ENSG00000255507, ENSG00000260170, GAPLINC, UBA52, ZNF384, TOP3A, LINC02709, SLC7A5, AC127522.1,
DNAJC13, LIPT1, DUSP6, VAPA, CAMTA1, FTL, FAM167B, BTK, HOXA7, GLMP, ENSG00000258017, RUMY1, ENSG00000258311, PLEKHO1, SEZ6, AL023803.3, AL583803.1, ENSG00000264070, BCL2L13, CACNB1, MAP1LC3B, ESRRA, AC010320.1, EVA1C, AC134682.1,
MTCH2, ATF5, MIDN, AC106028.2, MIMS1, KIF23-AS1, PIAS4, LINC02615, SLEAR, ATP7A, EIF4B, ENSG00000234784, ENSG00000237301, MAPK12, LYPD1, GATAD1, MED15, ATP13A3, RMND1, NAPA, MARF1, TSHZ1, THNSL1, STAT1, CANX,
CENPP, TRIB3, MYH9, TRIM47, CUEDC1, TBC1D8, HMGXB3, HSDL1, KIAA1217, MYOM3, KLHL6-AS1, ENSG00000278050, AC064801.1, ENSG00000228201, RAB5A, EPC1-AS1, EGLN2, ZAR1L, THAP6, KLK6, U2SURP, LINC01132, RNF215, NEAT1, PPP1R18,
WWP2, SLC25A46, RBM19, RALB, AC003092.1, KLHL5, ZEB1, MAGI2-AS3, LOC105373418, NINJ2-AS1, COL6A4P1, EFEMP1, LOC112268136, APP, TBX15, ENSG00000263293, TM9SF3, ENSG00000270504, BRCA2, ARHGAP12, AC027449.1, SLC25A16, KAT6A, ATIC, HAGH,
GEM, MYCT1, OR5B15P, ENSG00000261645, ATP6V1E1, SDHC, DPY19L3, SMASR, ID2, SLC49A4, SRRD, GATD1-DT, ENSG00000204403, LOC124900240, BMI1, PHTF2, ALDH1A2, MIR548AW, CFAP251, SUPV3L1, TNS1, CAPN7, PIKFYVE, KAT14, EIF2S1,
LOC124900414, STRADA, SPATS2, ZBTB38, RUSC2, EXOC1, LINC00310, LAMB4, ZBTB17, TAF4B, NHLRC1, ZNF503-AS2, SLC25A45, ENSG00000243193, ZC3H11A, CTNNA1, TRIM37, PATL1, SLC48A1, SAE1, MT2A, OSER1-DT, EIF4E, CORO7-PAM16, WASHC4,
IGF2R, ELP2, CRCP, WASHC2FP, RAPGEF3, SLC38A7, ENSG00000235084, PRKAR2B, SEC11C, HMGB1P50, RAB31, TRIM25, ANPEP, WDR37, TMEM126B, NAMPT-AS1, SKAP2, FARS2-AS2, CD5L, DYRK1A, LOC124903852, SIRAL1, FDX2, TNFRSF14, AC005332.4,
MTHFD1L, UBAP2L, ENSG00000253543, HERC5, ATP6V1D, ENSG00000279259, VPS16, SPART, AC015819.2, ACAD9, AL049775.3, PCGF2, CLCN7, ADAMTS6, DENND6A-DT, RAET1K, MARK1, MAPKAP1, CEP63, USP31, SMYD5, HOXD10, RPL19, HHEX, DBP,
RNASEK, SBNO1, CHCHD3, HOXA9, CYP2C61P, AC003101.2, CXCL16, SNX2, AC092120.1, CACNA1A, PPM1H, TRMT112, LMNB1, VPS18, SEPTIN7P12, ACP5, ENSG00000198106, MTUS1, LOC124903422, ROBO4, FLRT2, MICALL1, NMRAL1, KAT5, LRP1,
AC091820.2, GLT8D2, PDCD6, PCED1A, SDAD1, TSNARE1, TSC1, MECP2, ZBTB40, TADA1, FABP4, XPNPEP3, SNRPE, ARL8B, GALE, CARD8, AP001437.1, SGK1, LRRC8A, RAB21, ENSG00000258623, SH3BP4, CCDC9, ZNF316, WEE1,
GTF2A1, CHM, LYSET, RBM15B, IRF2BP2, P4HB, VPS11, ENSG00000262222, AHI1, ATXN3, ACOX1, ENSG00000277653, LY96, TNKS2, SYNCRIP, PRR5L, MIR4439, RALGPS1, NLRC5, ABL2, AC004832.4, RPL36AL, DLG2, LINC02831, FAF1,
PICSAR, ENSG00000174840, LRIG3-DT, AC091271.1, BRI3, GNB2, FLRT2-AS1, CALHM6, STMN1, CIPC, UBA7, SLC22A5, PPP3R1, HEXB, JAM3, KCP, ENSG00000249786, ESM1, RFX2, LINC01013, TXNRD2, LYPLAL1, AL359710.1, GTSF1L, VPS26C,
AC144450.1, CUL9, DPP7, AC025465.1, TG, DOLK, ACOD1, MAFG, TRAPPC2L, RELB, ENSG00000218180, RBBP4, PRMT3, SMAD3, AC108134.3, GBA1, KDM4C, ACOT7, LINC01366, TPRG1L, HNRNPD, CYSTM1, PCM1, ZSCAN9, AC105094.2,
LOC101929494, PHLDB1, CLIP1, LY6K, CLIP4, SMIM2-AS1, CCR5AS, TNPO2, ABCB9, XPO1, PCID2, GPR137B, CLN6, AC128709.1, ZCCHC2, HELQ, TRD-AS1, SLC38A2, SPRY2, CDH5, ZNRF3-AS1, PDP1, SYNRG, PPIP5K2, SERF2,
PPID, LOC100131496, HOXA5, DAB2, RN7SL237P, KLF3, EFHB, DIAPH1, KIFC3, CLDN14-AS1, AL353651.1, BCR, SSH1, LINC03146, PCNX4-DT, PPP1R10, LINC02915, ELP3, HSD17B14, PNKP, COMMD4, GTF2F2, CEP162, RBPJ, ADAMTS3,
MRPL20, AMPD3, CPED1, WDR90, AL513523.3, EFHD2, TMEM232, HMGA1, FRMD3, ENSG00000228015, AC087190.2, SHKBP1, KLF4, PKD1L1, GET4, TCF12, TUBA1B, MTHFR, CREB3L4, CUL5, AKT1S1, RAD23A, NR1D1, MBD6, ENSG00000259164,
RAPGEF2, WSB2, AC087521.3, ENSG00000259709, FBXO24, PLEKHA6, MYL12A, ZBTB25, LZTFL1, ENSG00000226200, RNU1-108P, ZNF280D, LAMC1, PCNX4, IGF1R, VPS37B, PRDX5, IFT38, MIEN1, SRRM1, ENSG00000248884, SLC16A1, HIVEP3, DVL2, CENPA,
CORO7, SLC38A6, TBC1D9, GIPC1, F13A1, GALNT10, INKA2, CRBN, RHOBTB2-AS1, ENSG00000250644, AC004691.1, WASHC2C, ANAPC13, PTPA, GCNT2, TAMALIN, CEP120, RNASE6, RNASEK-C17orf49, AC019254.1, LRRC37B, SLC6A12, UBE2B, GOLGA4-AS1, AC103740.2,
ADCK1, ENSG00000254635, ENSG00000269741, ENSG00000230024, TAF6L, DUSP4, GAPDH, DNAJB5, SYNJ2, DUSP7, MIATNB, AKNAD1, RIN1, STRADB, GIN1, WASHC5, ENSG00000255270, NOL8, AIDA, CDKL3, PANK3, MGAT2, RNMT, ENSG00000264300, ZNF483,
NDUFAF6, Z95114.4, AL360169.1, CD68, OSTM1, APP-DT, KLKP1, RNU6-92P, FAM124B, ARRB1, FAM3D, MDM4, ASPSCR1, UQCC6, GMNN, AP000894.4, LINC02965, ENSG00000273961, TPM3, SUB1, MAFB, QTMAN, AC016831.1, ENSG00000263370, GNS,
AC068580.1, ISG20, DOCK5, BAX, WDR81, AXL, BAALC, RBFOX2, AC068898.2, SLC25A33, YES1, NFATC3, ENSG00000254952, PIGX, ACTN2, E2F6, RNF185, SLC6A6, GABBR2, DIAPH2, BBS9, ENSG00000264187, NREP, UAP1L1, MEF2C,
NOP10, AFF4, EP300, S100A2, NOCT, CYREN, GADL1, TMEM273, ITGA5, USHBP1, CLTC, ICAM2, JMJD1C, PET117, ENSG00000256803, AL356489.1, GALT, KLHL3, CFDP1, ENSG00000251003, NINJ2, MYO18B, ZNF503, ENSG00000270069, USP32,
JAK1, LOC124904686, ZBTB1, MICU1, SSR3, LTBP1, NRAS, CORO1C, SQSTM1, RAPGEF6, ENSG00000244573, BCL9L, DYNLT4, TNFAIP3, TDP2, ANKRD11-AS2, COX7A2, CLMB, IFI16, ATP2B1, TRAV13-2, ERCC1, SH3BP5, CTNS, DNAH12,
ANKRD1, YAP1, UBE4B, PZP, MGLL, MAP4K1, FBXO30, SLC12A8, SSTR5-AS1, ENSG00000245322, CDKN1B, EPAS1, FLCN, APEX1, PKD1L2, ENSG00000233255, ENSG00000273217, PRCP, MIR3142HG, TBC1D17, AC103724.3, ENSG00000253552, FAAP100, GUF1, PHF3,
HCFC1R1, MAPK6-DT, ATP6V0B, H2AZ1, CYBRD1, NRP1, ENSG00000228667, CEP164, SLC35E3, COMMD3, AC017083.1, ENSG00000256083, LOC124902769, ENSG00000267764, ENSG00000196295, VSIG10, LRBA, NOS3, HMGA2, MIR584, DDX54, ZNF669, SLMAP, DNPH1, RNA5SP44,
HECW2-AS1, ENSG00000259080, POMT1, ENSG00000260005, PLD6, IP6K1, TEX10, ACVR1, QKI, DNAH11, MGST2, RERE, ENSG00000253669, LTAP1, MOAP1, ERN1, RAB32, AMDHD2, RNU6ATAC32P, CFLAR-AS1, SHPK, ENSG00000280326, PATL1-DT, MPG, MIR3934,
MIR6821, PLEKHA7, LINC00974, PLEKHM1, GZF1, CNIH3, SERPINE1, RRAGB, PTCH1, C6orf62, LCORL, SIRPB2, TMC6, ENSG00000270419, NEMP1, ENSG00000242147, AP000936.1, AC090527.3, DOCK9, LONRF3, MDM2, GMFB, DANCR, RDH10-AS1, PRR3,
SACK1G, CRACD, ATP6V0C, RAD9A, BNC2, AC083843.2, PICALM, MRPS31, DROSHA, HIBCH, C1QTNF6, MCM2, HTATIP2, ABR, FKBP1A, ASXL2, ZNF836, NFX1

Factor: TFEB (transcription factor EB)
